Organism: Homo sapiens
Source: DisGeNET, curated associations
Class: Finding

Associated genes (6):
- CDH2 (cadherin 2): score 0.30; GENOMICS_ENGLAND; 1 papers
- MN1 (MN1 proto-oncogene, transcriptional regulator): score 0.30; GENOMICS_ENGLAND; 1 papers
- SLC5A6 (solute carrier family 5 member 6): score 0.30; GENOMICS_ENGLAND; 1 papers
- SUPT16H (SPT16 homolog, facilitates chromatin remodeling subunit): score 0.30; GENOMICS_ENGLAND; 1 papers
- SUZ12 (SUZ12 polycomb repressive complex 2 subunit): score 0.30; GENOMICS_ENGLAND; 1 papers
- MED12L (mediator complex subunit 12L): score 0.30; GENOMICS_ENGLAND; 1 papers

Disease: Abnormal corpus callosum morphology
UMLS: C1842581
